Organism: Homo sapiens
Source: Probes & Drugs

Targets (4):
- ELOB (elongin B): biochemical pActivity 7.25
- ELOC (elongin C): biochemical pActivity 7.25
- SOS1 (SOS Ras/Rac guanine nucleotide exchange factor 1): agonist; biochemical pActivity 7.36; cellular pActivity 6.95
- VHL (von Hippel-Lindau tumor suppressor): biochemical pActivity 7.25

Compound: SOS1 PROTAC 9d
